Cell type: CGE_279, allen brain
Species: Homo sapiens
Database: Human Reference Atlas ASCT+B tables
Located in: gray matter of forebrain
Organ: allen brain
References: Siletti, Kimberly et al. 2022. "Transcriptomic diversity of cell types across the adult human brain." bioRxiv. https://doi.org/10.1101/2022.10.12.511898; https://doi.org/10.1101/2022.10.12.511898

Gene markers (3):
CXCL14, DOCK8, FREM2
